Organism: Homo sapiens
Source: Human Reference Atlas ASCT+B tables
Organ: allen brain
References: Bakken, Trygve E et al. 2021. “Comparative Cellular Analysis of Motor Cortex in Human, Marmoset and Mouse.” Nature 598 (7879): 111–19. https://doi.org/10.1038/s41586-021-03465-8.; https://doi.org/10.1038/s41586-021-03465-8

Gene markers (2):
CFAP47 WDR49

Cell type: Astro L1 FGFR3 SERPINI2, allen brain
Located in: Primary motor cortex
